GO term: endoplasmic reticulum unfolded protein response
Species: Candida tropicalis MYA-3404
Database: Gene Ontology annotations
Description: The series of molecular signals generated as a consequence of the presence of unfolded proteins in the endoplasmic reticulum (ER) or other ER-related stress; results in changes in the regulation of transcription and translation.
Identifier: GO:0030968
Synonyms: ER unfolded protein response; erUPR
Parent terms: is a response to endoplasmic reticulum stress; is a intracellular signal transduction; part of cellular response to unfolded protein
Child terms with annotated genes: IRE1-mediated unfolded protein response (1)
Aspect: biological process
Evidence codes: IEA electronic annotation

Genes annotated directly (3):
- CTRG_02445 (uncharacterized protein): acts upstream of or within, IEA
- HAC1 (transcription factor): acts upstream of or within, IEA
- IRE1 (bifunctional endoribonuclease/protein kinase): acts upstream of or within, IEA
